Organism: Homo sapiens
Source: ChEA3 tissue library, breast
Content: genes co-expressed with the factor in samples of this tissue

Co-expressed genes (300):
ACP7, KRT16P1, RP11-40H20.5, KRTAP13-5P, SPATA31A6, RP11-656A10.1, AC079325.5, ELOCP23, RP11-61D1.3, FAM86GP, VN1R34P, CTD-2526L21.2, RP11-104D21.1, AC097359.2, RP11-107P7.2, HCG19P, RP11-524L6.3, RP11-983C2.1, ARHGAP9, AL591704.9, IL17A, MLN, IGHVII-51-2, AC009892.5, CRYGA,
RP11-467P22.5, RP11-109N23.1, SLC2AXP1, CTC-459F4.7, RP11-101E5.2, RP11-346J10.2, CTB-83J4.3, AC024082.3, ARAFP1, RP11-529O20.2, CEACAMP1, RPL7L1P7, DUSP12P1, POLD2P1, SMIM23, OR4B2P, MTCL1P1, RP11-750I4.2, EIF4E2P1, SSU72L3, LINC00265-3P, CER1, RFPL4AP5, TRBV5-8, UBL5P3,
CTD-2230M5.3, POLR2J2, OR4A13P, RP13-225O21.5, SLC25A1P3, AC105052.1, MRPL51P2, CDRT15P5, AC007253.1, RP11-612J15.3, NUTF2P2, OR4C15, CENPVL3, CST8, AC008984.5, RP11-149P14.1, SSU72L4, CTB-47B8.5, RP11-60C6.5, BRD7P5, RP11-419N10.5, EIF4BP1, PHLDB3, GUSBP8, CCNL2P1,
RP11-448N11.1, DEFA11P, TFAP2E, FERD3L, TRBV12-2, RPSAP6, AC004953.1, RTL3, UTF1, ACTN4P1, EEF1GP6, OR2A15P, RP11-455J15.1, HMGN2P41, NOS2P2, OR52E3P, AC083760.1, RP3-388M5.8, GOLGA8UP, TPMTP4, AKAP14, OR4F8P, DEFB135, CTRC, RP11-713P14.1,
FOXS1, CTC-457E21.4, CPXCR1, OR1AA1P, PSMA8, RP11-327P2.7, RP11-241N4.2, RP11-7G12.2, RP11-524L6.2, GOLGA8G, RP11-25J3.2, INSYN2B, UNC93A, ANKRD34B, SLAMF6P1, CTB-52I2.3, NUTF2P6, PRSS44P, OR10G9, KLF8P1, RP11-185N2.1, GOLGA8F, DEFB108C, TTC24, RBMX2P1,
XIRP1, VN1R8P, BIN2P2, RPL7P52, RP11-493E3.2, KRT18P60, RP11-82K18.2, RP11-109N23.6, RP11-98L5.4, CTD-2021A8.3, RPS10P21, INCA1, CTC-457E21.5, OR4C16, OR2J4P, NPM1P28, RP11-169D4.3, RPL21P8, RP11-701B6.1, RPL7P40, OR5AO1P, KRT16P3, GS1-466O4.5, RP11-1259L22.2, CH17-60O17.1,
IGHV8-51-1, RP11-451H23.2, RP11-272L13.2, PPP1R2C, XXBAC-BPGBPG34I8.1, TRBV10-1, NAT8, RP11-795H16.2, ARL2BPP4, IFNA17, ATP5PBP2, RP11-123M21.2, ISL1, RP11-136I13.2, SLC25A1P1, HMGB1P48, RPL7P61, ZNF771, CXXC1P1, RP11-45P15.2, RP5-890O15.3, HNRNPA3P13, HIGD1AP4, GRM5, LPA,
CTD-2331H12.5, HNRNPA1P45, BCO1, RETREG2, RPS15AP34, MTND1P22, CTD-2026D20.3, RP11-588H23.5, RP11-476B13.2, FAM187B, HCFC2P1, NTF6G, ADAM20, OR11K1P, CTD-3116E22.6, TUBB4BP7, RBMXP2, AC093698.1, IFNL3P1, AC092835.2, ZNF733P, RP11-346J10.3, AC005477.1, ARRB2, RP5-849H19.2,
RP11-684B2.5, RP11-229P13.27, SLC25A5P6, KRT8P1, LCORL, IGHV3OR16-13, SPDYE7P, RP11-1152B5.1, RPLP0P11, HEXIM1, RP11-479F13.1, RP11-429H5.1, ELK1, RP11-74D3.2, KNDC1, RP11-290L7.5, RP11-144A16.3, RP11-134L4.2, EMX1, IGHV3-52, CACNA1S, SAP18P1, DCDC2C, RP11-132J14.3, TLCD5,
IGHV3-50, VN1R9P, ACTR3BP5, LY6G5C, RP11-560O20.1, TRBV7-8, C2orf69P4, KCNG1, PAICSP5, FOXN1, RP3-432I18.1, RP4-597N16.1, ATP5MGP4, TCL1B, TIMP4, RP11-706C16.13, RP11-355K23B.1, RP11-101E19.7, RP11-107P7.6, SPATA31A7, OR1L4, JUND, PRSS45P, RP11-347H15.1, HCG27,
SENP3, RP1-232L24.2, APLNR, TMPRSS11BNL, UNC93B4, PRAMEF27, THPO, CTD-2325K12.1, VWA2, OPRL1, C1orf167, FAM86LP, ALAS1, RP11-744K17.3, RP11-483E23.4, RP11-736G13.2, DUX4L45, LL0XNC01-39B3.1, RPL18AP14, RPL21P126, CALHM5, CTD-2313N18.8, CPT1C, RP1-272E8.2, SLC9B1,
CTC-235G5.2, PRSS42P, RP11-380N8.6, PNPT1P1, RP11-864J10.2, RP11-139F4.2, MRPS21P7, LBX2, RP11-296L22.7, HAPLN2, KIF26B, RP4-701O16.5, PLEKHA1, GIP, OR10G8, RP11-515E23.1, ZNF785, CGB3, RP11-133K1.1, IMMP1LP1, POP4, RP11-526D8.7, ISX, TRIM75, MNT

Transcription factor: DACH2 (dachshund family transcription factor 2)
